Organism: Homo sapiens
Source: Enrichr library GO Biological Process 2026
Set type: genes annotated to a Gene Ontology biological process
Resource: http://www.geneontology.org/

Genes (33):
- ABCA2 (ATP binding cassette subfamily A member 2)
- ABHD2 (abhydrolase domain containing 2, acylglycerol lipase)
- ADTRP (androgen dependent TFPI regulating protein)
- AR (androgen receptor)
- ATP1A1 (ATPase Na+/K+ transporting subunit alpha 1)
- ATP1A2 (ATPase Na+/K+ transporting subunit alpha 2)
- ATP1A3 (ATPase Na+/K+ transporting subunit alpha 3)
- CAV1 (caveolin 1)
- CSN1S1 (casein alpha s1)
- HSPA1A (heat shock protein family A (Hsp70) member 1A)
- HSPA1B (heat shock protein family A (Hsp70) member 1B)
- HSPA8 (heat shock protein family A (Hsp70) member 8)
- JUN (Jun proto-oncogene, AP-1 transcription factor subunit)
- JUNB (JunB proto-oncogene, AP-1 transcription factor subunit)
- JUND (JunD proto-oncogene, AP-1 transcription factor subunit)
- MED1 (mediator complex subunit 1)
- MGARP (mitochondria localized glutamic acid rich protein)
- NKX3-1 (NK3 homeobox 1)
- NR1H3 (nuclear receptor subfamily 1 group H member 3)
- NR3C1 (nuclear receptor subfamily 3 group C member 1)
- PAQR7 (progestin and adipoQ receptor family member 7)
- PAQR8 (progestin and adipoQ receptor family member 8)
- SOX30 (SRY-box transcription factor 30)
- TFPI (tissue factor pathway inhibitor)
- TGFB1 (transforming growth factor beta 1)
- TGFB2 (transforming growth factor beta 2)
- TGFB3 (transforming growth factor beta 3)
- THBS1 (thrombospondin 1)
- UBE2L3 (ubiquitin conjugating enzyme E2 L3)
- UBE3A (ubiquitin protein ligase E3A)
- URI1 (URI1 prefoldin like chaperone)
- WBP2 (WW domain binding protein 2)
- YAP1 (Yes1 associated transcriptional regulator)

Gene list: Response to Steroid Hormone (GO:0048545)
